Organism: Homo sapiens
Source: Harmonizome dataset GeneRIF Biological Term Annotations
Set type: biological term
Association: gene-biological term associations from literature-supported statements describing functions of genes
Measurement: association by literature curation

Genes (1642):
MIR629, EGFR, SCNN1A, CBX4, TIMP2, MIR149, PTPN11, MT-ATP6, MAPK3, RFC1, C4A, IL33, MEN1, FLT3, VAV3, SPAST, FGF18, ABL1, PID1, CD70, C1QTNF3, PIWIL1, MYH9, CYP21A2, ICAM1,
ROCK2, CAV3, TGFA, SLC25A20, PLAG1, ARRB2, CD14, ACTN4, PROCR, CD1A, MIR494, GPLD1, CD80, F10, FPGS, CDH17, DTNBP1, TNFSF14, BSG, RAPGEF3, GATA6, TP53BP1, SLC31A1, ATRX, MFGE8,
HAMP, MLLT11, BCR, LAMP3, C5AR1, IGF2BP2, VWF, NR1H2, HMGCR, CRHR1, FOXC2, PLOD2, IL1RN, NKX2-1, FGA, MDC1, MET, MBL2, NR5A1, STIL, MIR23B, IRS2, VCAM1, LMTK3, TLR3,
MIR328, STX1A, F2, ALDH7A1, LILRB1, IDH1, SIPA1, ADRB3, GNE, CLU, COL11A2, COMP, IGF2, TREM1, GJB6, RANBP2, AXIN2, ADH1B, ABCC1, TAFAZZIN, HPRT1, USH2A, ADRA2A, NSD1, BCHE,
SLC4A1, ELAVL1, PRR11, TMPRSS2, STAT5B, GAD1, RPS6KA5, CTSB, FMR1, MIR519C, CCL20, CYP1A2, LCN2, ALDH1A1, SLC26A4, CALB2, TFRC, SRD5A2, NDC80, CDX2, RHOC, STAT3, SH3BGRL, PHF6, SRXN1,
CTNNB1, ALK, IFNL3, LIF, KCNJ15, EPOR, LCK, DCX, CDKL1, FOXP2, FHL1, HSPA9, NOSTRIN, XBP1, HLA-C, CGAS, SLC4A1AP, ERRFI1, TAP2, NAPSA, RHD, ALOX12, AFF2, EP300, KCNQ1,
GFPT1, HLA-DQA1, PDGFRA, UCHL1, FGG, CSF2, ANXA2, CD40, SERPINF1, EDN2, FADS3, SLCO1B1, OXTR, SLC47A1, ID3, MYO7A, BST2, COL3A1, LYST, PDX1, TLR4, IGF2BP3, CD38, ING2, PTH,
ALAD, JUP, PTPN22, TP63, APOC2, DSC2, KRAS, HAVCR2, RRM2, CRABP2, IGH, SNAP91, WNT2, DNASE1, AIRE, SLC34A3, NOTCH4, FGF3, MMAB, PDE4D, DMC1, FMNL2, PTX3, CCL23, CNR1,
MME, MAOA, C9orf72, PRODH, GJB5, IL6, CKS2, SPAG9, SLC16A2, SLC5A2, HNRNPA1, CPT1B, GUCY2D, TTBK2, HSD3B1, ELANE, FLT3LG, ROCK1, GZMB, EN2, CLOCK, PTH1R, SYK, CCL2, ALPL,
ADD1, BAG4, SLC27A3, ATP6V1B1, MEF2B, LCA5, EMD, ACVRL1, SETDB1, IL17F, VTCN1, GSTT1, MX1, SELL, MKKS, NQO1, DRD4, CCNE1, JAG1, ADAM12, VDR, CCN5, MEIS1, RAG2, MYCN,
PKLR, MIR326, SHMT1, NGB, ABCC4, MIR185, KMT2A, CYP3A5, MYOC, PARP1, TGFBR1, GCK, MSI1, GATA2, PRKAA2, AGTR1, FBXW12, BCL2A1, NDUFS1, HEY1, MTHFS, PIN1, ABCA3, G6PD, BAP1,
CDKL5, GAP43, EPO, PNLIPRP2, CCL17, SLC25A4, KIR2DL1, DCK, IL25, NPC1L1, FUCA1, RNF114, ATXN2, ABI1, LAMP1, NOTCH1, APOL1, CAT, BMP2, KLF1, CX3CR1, CALM3, FOXM1, NOD1, AFP,
ATF4, APP, MCM2, ABCC2, SPTBN2, LPIN1, TBC1D1, FOXP1, HESX1, DAXX, KLK3, MAP2K1, LEPR, HK2, PDCD4, PBX1, ABCC6, CRB1, FABP1, SLC6A3, UGT2B15, ERBB2, MT-ND5, PAX8, LOXL1,
GDF15, WWC1, HLA-DRB4, ZEB1, AZF1, EPCAM, CLDN16, GHR, APOD, MTOR, POR, IL2, CSH1, DNAJC3, PRH1, SIRT6, GLUD1, HMGA2, FGF9, CFLAR, CXCR3, LGALS3, TG, FLNA, PAFAH1B1,
HLA-DQB1, GJB4, GATA4, CTAG1B, PDGFA, RAF1, LIG4, SMAD4, F2RL1, SIX1, ATP5F1E, PIM1, MIR150, GH1, PLAUR, STING1, AS3MT, SSTR1, ETFDH, GGCX, GNAS, SMAD3, DHFR, APEX1, AAAS,
PECAM1, NCAM1, HSPA1A, RHCE, MRC1, ZBTB7A, SRSF2, SULT1E1, WT1, C4B, CASK, JUN, DAPK1, SOST, MMP14, PTHLH, CCND1, ITGAV, DOK7, DBH, BCL2L1, CPB2, ACTA1, AVPR2, ZEB2,
HOXA9, ANXA7, OPN4, HOXA6, MMP7, ANGPTL3, BMP7, PLAC1, GLI3, TNNT2, DDR1, F2RL3, IGFBP3, TERT, MAPK1, SLC22A8, AMACR, PHOX2A, CXCL11, ITGA2B, CRTAP, BEST1, CBL, ULK2, CALR,
CAMK2D, NGFR, PKD1, BMP4, ANPEP, TIMP1, TNFRSF13B, FKBP5, SREBF1, ATXN10, LEP, DROSHA, BBS1, PRSS1, PARP6, UCP2, ARRB1, SAFB, SLC7A2, KIF6, ADIPOR1, CACNA1F, RASSF1, DCBLD2, IDS,
TLR1, IL7, FGB, AIP, APC, F12, TGM3, MIR223, LVRN, NOD2, MT-CYB, KISS1, RAP1A, PCK1, SNAI2, WFIKKN2, TBXA2R, PRNP, PSEN2, HLA-DPB1, HSF1, DYRK1B, CYP11A1, FCRL2, CYP2J2,
TWIST1, CGA, SLCO1B3, CNGB3, AGO1, CD40LG, COMT, MGLL, CYP2C19, ROPN1, ITGA5, FGF19, SRC, CYP19A1, BAK1, TRAF2, MAGEC1, C3, SLC37A4, KLK13, FHIT, ANG, NSD2, ABCB4, IGFBP7,
GABRG3, B3GNT5, RETN, S100A9, ATM, PKM, MTTP, LPA, SLC7A10, P2RX7, PROM1, XRCC5, SNCA, DSP, SCN2A, SLC25A38, CD274, STMN1, DRD2, SERPINB5, IL3, SPINK5, RALY, ACE2, KCNJ5,
REN, STAT1, HAAO, TP53, APOB, RP2, STK33, MUTYH, UGT1A1, SIRT1, KCNA3, NOS1, TLR5, HIF1A, PAX6, GAN, ELN, THAP1, LHCGR, LRRK2, ACKR3, SOX10, ASIP, IL12B, CD24,
KRT18, SOD2, DGAT2, CBX8, RARRES2, ING1, ZFP36, AGTRAP, TCIM, POU2F1, CCL19, KNG1, EPHX1, CLDN14, TRB, KLF4, GYS1, BMI1, FGF2, TUBB3, KISS1R, PSMB8, NFKBIA, KDM5C, MC4R,
CRB2, HRAS, CCL22, NIPA1, P4HA1, BIRC5, RAET1E, SPN, DTNA, CLN6, WAS, CRLF2, IRX4, NBN, AQP4, MTM1, TSPYL1, CRP, TGFB1, MIR196A2, GC, ADRA2B, IL5, B3GALT4, GSTA4,
MT-ND3, CXCL8, POLB, MAOB, MMP1, TBK1, CTSW, MRE11, CHUK, BNC2, PDIA2, JAK1, AGK, POMGNT1, DAOA, NPHS2, CXCL10, PODXL, PMS2, PTAFR, MTA2, S100A7, TCIRG1, JAK3, LILRB2,
CD82, PRKAR1A, PLA2G2A, SOCS3, PGF, TSPY1, TYMS, MC1R, FLT4, FOXP3, KRT7, FBXW7, CTNND1, RELA, CDK5R2, COL2A1, PKIB, CD1D, P2RY1, F8, ALDH2, BPI, CYP1A1, TDO2, INSR,
TCF7L2, GLRX5, KLK10, TOP2A, NR4A2, CHRNA5, CD59, CTSD, CYBA, HBA1, GHRL, SERPINA1, SBDS, XIAP, LTF, TLR6, EPAS1, MUC5B, SLC26A6, HTATIP2, FGFR2, KCNE1, ESM1, HGF, BPIFA1,
HERPUD1, CCL5, TSPO, CD8A, PLAT, NPHP1, PLEC, HTR1A, PROP1, ERCC6, DSG2, CIDEA, CA9, KDM1A, MMP9, IL2RA, DCC, PLA2R1, PDCD10, DICER1, OFD1, ADORA2A, KIF21A, MYH7, DYNC2I2,
C5, SERPINE2, ANGPT2, KL, S100A8, NOS3, BMP6, ALCAM, CCL3, NPPA, IL6R, IKZF3, SMPD1, LRP5, PIK3CA, GSTM1, COL4A4, ALDH1A2, ATP7B, ADCYAP1, IGFBP2, CLDN7, GSTP1, GSC, APTX,
RTEL1, SPTAN1, POSTN, MAP2K2, RLN2, ALB, HLA-B, MYBPC3, CD4, MYOG, GNA11, FBN1, PDHA1, MID1, ITGAX, PCMT1, CPT2, SLC38A2, NOTCH3, CDH23, PTPA, OGG1, PLSCR1, GHRH, TNFSF10,
DEFA6, KDR, BST1, TRIM37, POLG, NPY1R, FABP4, LRIG1, PPARA, LGALS1, SEC61A1, APOE, ATF2, SPARC, SCN5A, UGT1A6, ADM, FURIN, JAK2, HPGD, OCIAD1, DVL2, HLA-DRB5, TFAP2C, FADS1,
BCL2L11, ADH1C, SCGB1A1, MIR132, SCGB3A1, PAX9, TRA, KIR2DS1, GJA1, SLC23A2, ACTN3, KIT, IL20, NTN1, DDB1, SLC7A9, COL7A1, HTRA1, LAMA2, CORO1C, CREBBP, DSG3, SACS, HOXB9, FSHR,
PRMT3, ETS1, GLS, CDKN2C, ARMS2, GBA1, FABP3, ATG16L1, CD36, NEFL, BLM, IL1R1, ERCC3, FAT4, MIR21, SOD1, FABP2, EPHX2, H2AX, SPINT1, ADIPOR2, ABCD1, CDH2, GAST, SLC40A1,
B3GLCT, CYP2E1, CCL11, MIR17, PROX1, PHOX2B, CDH1, SPP1, ELOVL1, S100B, ACE, CDKN2B, F2R, APOM, GALNS, PRKN, IL17A, AR, CD63, TPBG, HOXD9, CKMT2, IL23R, HOXA10, ITGB2,
CX3CL1, MUSK, PTP4A2, SNAI1, TTR, GABRG2, TARDBP, TNFSF13B, BRIP1, CHGA, BGN, CXCL5, SDC1, CXCL9, ADRB2, TNFSF12, DUSP22, ETFA, CCDC134, SRD5A1, NPTX2, MLANA, CLDN18, HSPB1, CASR,
NRG1, ATP13A2, IGFBP1, PTCH1, TNFRSF8, DEFB1, CXCR5, LDLR, YY1, HP, TBCC, SERPINE1, ADAM10, SLC4A7, MDM4, HTT, RYR3, TGM2, GFRA1, HLA-DRB1, RNF113A, TNFRSF10C, ABLIM1, FGFR4, GSTA1,
AGER, GRN, CYP4F11, SLC1A1, FAM13A, CHRNA4, COL1A1, DNMT1, IGF1, AQP1, ITGA2, BBS2, SFTPA2, SLC1A5, CYP1B1, COL5A2, PKP2, MAP2K4, MAPK14, CYP2D6, SLC39A3, WEE1, LILRB3, GARS1, THRB,
PROC, PDGFB, NTRK1, ALOX15, VCAN, NFKB1, FCAR, IDH2, HRH1, RGS4, ADGRG1, KRT20, TFR2, AMER1, AKR1B1, P2RY12, NME2, NAT2, SLC29A4, ITGA6, RETNLB, LCAT, CAV1, B3GAT1, CD27,
SDHB, ESR1, RB1, CXCR1, KCNE2, MGAT5, IL1B, NDEL1, GRK4, STK11, VSNL1, MMP2, TNFSF11, ERCC4, MIR145, FOXC1, H19, AARS1, SLC30A1, RPLP0, ABCA4, BDKRB1, ITCH, XPC, ALOX15B,
IL12A, F11, DUSP4, VMP1, PTGS2, STC1, CXCR4, GCG, HLA-DPA1, AURKA, GJC1, TINF2, SPECC1L, GPX2, BCL6, TSLP, BAG1, MCL1, MSTN, KEAP1, XRCC1, JUND, RET, PRKCZ, CD1B,
CD7, SLC6A4, REL, HBG2, CDC25C, KLK11, MEF2A, HAVCR1, S100A4, SLC5A5, HOXB4, ITPK1, STX11, IL1A, HES1, GP1BA, MATN3, CYP2C9, ARSB, CTLA4, MSMB, PF4, YWHAZ, KLRG1, IL4R,
CDKN2A, TPMT, TDP1, TALDO1, CACNA1C, ESR2, RPS14, LIPG, WDR72, KMT2D, THBS1, RPS6KB1, ASXL1, CHKB, GBA2, ARID1B, TCF3, FANCA, IL17C, NGF, LTA, ASAP1, WNT5A, CXCL12, NAMPT,
ERG, CASP12, TRPM8, CERS2, ACADM, CDH5, THSD7A, GOLM1, GP2, CD2AP, CTSL, SCARB1, RASGRP1, HMCN1, SMN2, TTF1, DDIT3, MGMT, INSL3, PCDH15, AMH, CENPH, CXADR, NHERF1, SOX2,
ITGAM, APOBEC3F, PTK2B, NDRG2, MARCKSL1, TMPRSS6, AKT1, RDH5, SSTR2, GABBR1, SHBG, PSEN1, NF1, UGT1A, CYP2B6, TH, ARCN1, GPIHBP1, CRB3, TGFBI, RPE65, IRF6, DGAT1, PRTN3, MARCO,
MIR24-1, TPO, ADRA2C, ARID3A, AURKB, FLOT1, CYP2A6, GLA, SMARCC1, IL10RB, EZH2, CLDN3, MT-ND4, UGT2B10, RBM38, IGF1R, GSK3B, GADD45G, MIR151A, FASN, AHSG, ITGB1, IL7R, SMAD2, PMM2,
MKI67, GGH, GPT, RS1, BCL3, SGCA, RAB11A, BECN1, CAPN1, FLI1, SUN1, SLC19A1, NES, ANGPT1, TRPA1, TET2, ASCL1, ARID1A, PCDH10, GNAQ, RPGR, C8G, RUNX2, AHSP, IFNG,
PER3, OPTN, IRF4, OPRM1, CD28, MLH1, PDGFRB, SUMO1, GSR, HNF1A, SLC46A1, SELP, MTCH1, CHI3L1, KIF5B, CACNA1S, RXFP3, DPP4, ERBB3, CGB3, CYP3A4, VCP, HTR3A, ERCC2, KRIT1,
CDC6, ENO1, IL15, INPP4B, ROBO3, IRAK1, FGFR1, COL4A1, KCTD10, NPPB, CETP, LYZ, BCL2, POU5F1, FKRP, TNFSF9, PRL, RHO, CA2, PDXP, AMBP, CYP17A1, MIR221, MCM5, FGF10,
FLCN, CCND3, PRKAA1, IL10, CEP290, KCNJ2, ALAS2, PCNA, IFNGR1, C1QA, MVP, ATP1A3, CD247, TF, FBXO45, SLC2A1, GCKR, CLCN1, PYCARD, MIR605, PLTP, CNGA3, FGFR3, CD74, FASLG,
COL5A1, BRCA1, F3, IL19, TFF2, PHF1, FAAH, LIPC, CSPG5, TRO, FH, NOS2, IKZF1, LORICRIN, ELAC2, GJB1, ADAMTS13, SCN4A, HSPA5, RYR2, SLC39A1, RDH12, DMD, RAD50, RTN4,
KRT5, GATAD2B, CAMK2A, RBFOX1, ABCE1, FOS, CDK5R1, CHD7, KCNS1, NR3C1, MYD88, PARK7, SYP, KRT19, PIGR, MADD, EDNRB, MPO, CLRN3, KCNK2, NLRP7, CCR5, CUL4A, ADRB1, NEFH,
GGT1, COL1A2, TXNIP, CACNA1B, ABCA1, SFTPD, FAS, PTEN, SLC45A2, FADS2, CP, ACACA, HLA-G, KLF6, ACAT1, KCNJ16, SLC24A2, NXF1, SF3B1, SLC10A1, PTGS1, CLDN4, CDKN1B, LPL, AGTR2,
BMPR2, MVK, APOA1, IL4, CMPK1, ACADS, SAA1, DNMT3A, CD47, HNRNPA2B1, PCSK9, CD44, CASP3, CYP4V2, VEGFA, FTO, OXT, LGMN, SLC34A2, CD1C, PPARG, GRIN2C, TKT, ENG, FOLR1,
PTK2, CCNA1, ZRSR2, SERPINA2, ERCC1, KCNQ2, MIR203A, CYP4F12, CNP, TFF3, HMGB1, DLX3, MPZ, MAFF, GNRH1, MT-ND1, BAX, GLS2, NPM1, RUNX1, NANOG, SPTB, SFTPA1, AGT, HDGF,
HCRT, CYP4F2, PAPPA, BCL11A, GSTO2, IL1RAPL1, MIF, NRAS, LILRA2, SMO, MS4A1, IL13, TBX21, PRKD2, LAPTM4B, APOC3, FGF23, DLG2, DISC1, GATA3, MMP21, CREB1, FN1, IL33R, SLC9A1,
PPP2R1A, ANXA1, MSH6, PRLR, SPECC1L-ADORA2A, GNB3, PPARGC1A, PDCD1, HSPA4, RNASEL, PTP4A3, TNFRSF11A, C1QC, S100A2, THBD, HBB, NEDD4, SELE, RPL5, MAG, TNNT1, MSH2, KCNH2, GRIN1, SOCS2,
XRCC4, CCL3L1, MTRR, NTHL1, TNNI3, APOA4, DAGLA, CDKN1A, NPY, MIR141, MEGF10, LDHB, MIR200C, ERBB4, LIG1, HMOX1, MKNK1, PAEP, BDNF, UNC13D, IAPP, HSPBP1, ABCG5, ADIPOQ, MDM2,
TNF, SLC22A2, TNFRSF1A, SAA2, CYP4F3, GPX1, PEBP1, GLB1, MAX, IL18, FMO3, MEFV, ZNF804A, FKBP6, CD34, VKORC1, MMP8, TAP1, COLQ, SALL4, SFTPC, SPINK1, CACNA1A, F7, MASP2,
NFE2L2, PTGIR, HLA-A, SEPTIN10, CFTR, MBD2, VTN, ITM2B, SEMG1, IRS1, ABCG8, PRKDC, TCN2, RARB, SAMHD1, SGK1, RAG1, CD68, CD86, HTR2A, RNASE3, HSD17B1, ABCB11, CORO1A, TGM1,
CCR4, CREBZF, SNAP25, BRINP3, MMP12, BCO1, SORCS1, CLDN1, PAX2, MUC1, IGES, MIR199B, LGALS9, CHL1, BRCA2, SCD, TNFRSF1B, CARD8, PSAP, CARD9, FXN, EBAG9, ALDH5A1, CHRNB4, TACSTD2,
SLC11A1, KIR2DS5, ABCA12, SLC5A1, SERPIND1, PLEK, TERC, PNPLA2, NME1, EDN1, GFAP, ID2, ERCC8, CDKAL1, UCP3, UMOD, U2AF1, FCGR3A, F5, MYL4, TFF1, TUBB4A, ECE1, DYSF, IL27,
CA8, TIRAP, CYP2C8, DVL1, ADGRV1, CD163, L1CAM, LILRB4, ITGA4, ENO2, EZR, INS, MAPT, MATN1, TLR2, BRAF, CASP8, CCR2, FCGR2A, DLK1, GAD2, DNAJC10, PLA2G7, KDM6A, WIPF1,
RPS19, TLR9, MED12, XRCC3, MB, HLA-E, CRYAB, LRP1, RPSA, MYC, BDKRB2, MECP2, PPIA, ITGB3, RUNX3, F9, WFS1, SLC2A4, ABCG2, TNFSF13, OPN1SW, ACKR1, VHL, ABCB1, RBP4,
GBP1, LMO4, CEBPA, KCNJ3, HTR1B, NEDD9, RXFP2, FLG, DEFA5, SULT2B1, PRICKLE2, LY6D, CALCA, SLC5A6, EGF, CFH, IL18BP, PON1, LDLRAP1, IL12RB2, CST3, MIR34A, HCN4, VEGFC, TSC1,
MGAT1, GRM3, FLT1, MTHFR, IFNA1, IL10RA, ANKK1, KCNJ10, TSHR, RYR1, NR1I2, ZG16B, APOH, TNFRSF11B, NLRP3, CASP1, HFE, HMBS, PRC1, ANKH, PROS1, MMP3, SCN1A, BTK, PRKD3,
PHKA2, INHA, PLK1, SLC11A2, MUC16, MIR27A, FGF1, AGO2, LMNA, CCM2, GJB2, APOA5, CRH, MANBA, TSC2, EWSR1, DIABLO

Set: had
